GO term: inosine nucleosidase activity
Species: Arabidopsis thaliana
Database: Gene Ontology annotations
Description: Catalysis of the reaction: inosine + H2O = D-ribose + hypoxanthine.
Identifier: GO:0047724
Parent terms: is a purine nucleosidase activity
Aspect: molecular function
Evidence codes: IBA biological aspect of ancestor; IDA direct assay; IEA electronic annotation; IMP mutant phenotype

Genes annotated directly (4):
- NSH4 (Inosine-uridine preferring nucleoside hydrolase family protein): enables, IBA
- URH2 (uridine-ribohydrolase 2): enables, IMP PMID:21235647; IEA; IBA
- NSH3 (inosine-uridine preferring nucleoside hydrolase family protein): enables, IMP PMID:21235647; IEA; IBA
- URH1 (uridine-ribohydrolase 1): enables, IDA PMID:19293370; IEA
